Organism: Mus musculus
Source: Gene Ontology annotations
Aspect: cellular component
Evidence codes: ISO sequence orthology

Genes annotated directly (1):
- Clasp1 (CLIP associating protein 1): located in, ISO

GO term: centrosomal corona
An amorphous structure surrounding the core of the centrosome, from which microtubules are nucleated; contains gamma-tubulin.
Identifier: GO:0031592
Parent terms: is a cellular anatomical structure; part of centrosome
